Organism: Mus musculus
Source: Gene Ontology annotations
Aspect: biological process
Evidence codes: IBA biological aspect of ancestor; IEA electronic annotation; IMP mutant phenotype; ISO sequence orthology; ISS sequence or structural similarity

Genes annotated directly (22):
- Aurka (aurora kinase A): acts upstream of or within, IMP (occurs in keratinocyte; occurs in epidermis) PMID:22832491
- Bicd2 (BICD cargo adaptor 2): involved in, ISS; IEA; ISO
- Ccdc141 (coiled-coil domain containing 141): acts upstream of or within, IMP PMID:20956536
- Dlgap5 (DLG associated protein 5): involved in, IBA
- Dync1li2 (dynein, cytoplasmic 1 light intermediate chain 2): acts upstream of or within, IMP PMID:19540120
- Ift20 (intraflagellar transport 20): acts upstream of or within, IMP (occurs in kidney collecting duct cell; occurs in metanephros) PMID:18981227; IMP (occurs in collecting duct) PMID:22282595
- Ints13 (integrator complex subunit 13): acts upstream of or within, ISO | involved in, IBA
- Kif5b (kinesin family member 5B): involved in, ISS; IEA; ISO
- Nde1 (nudE neurodevelopment protein 1): involved in, IBA
- Ndel1 (nudE neurodevelopment protein 1 like 1): acts upstream of or within, IMP PMID:18331715 | involved in, IBA
- Nin (ninein): acts upstream of or within, IMP (occurs in neocortex) PMID:19829375 | involved in, IBA
- Nubp1 (nucleotide binding protein 1): acts upstream of or within, IMP PMID:23028652
- Pafah1b1 (platelet-activating factor acetylhydrolase, isoform 1b, subunit 1): involved in, IEA
- Pard3 (par-3 family cell polarity regulator): acts upstream of or within, IMP PMID:19540120
- Plxna2 (plexin A2): acts upstream of or within, IMP PMID:18327254
- Ranbp2 (RAN binding protein 2): involved in, IEA; ISO
- Sema6a (sema domain, transmembrane domain (TM), and cytoplasmic domain, (semaphorin) 6A): acts upstream of or within, IMP PMID:18327254
- Sun1 (Sad1 and UNC84 domain containing 1): involved in, IMP PMID:19874786; IEA
- Sun2 (Sad1 and UNC84 domain containing 2): involved in, IMP PMID:19874786; IMP PMID:20724637; IEA
- Syne1 (spectrin repeat containing, nuclear envelope 1): involved in, IMP PMID:19596800; IBA
- Syne2 (spectrin repeat containing, nuclear envelope 2): involved in, IMP PMID:19596800; IMP PMID:19874786; IMP PMID:20724637; IBA; 2 more
- Tmem201 (transmembrane protein 201): involved in, ISO

Further genes annotated to more specific terms (12):
Spout1, Pkhd1, Fhod1, Cep83, Aspm, Dlg1, Ezr, Tbccd1, Misp, Akap9, Gpsm2, Mad2l1

GO term: centrosome localization
Any process in which a centrosome is transported to, and/or maintained in, a specific location within the cell.
Identifier: GO:0051642
Synonyms: centrosome localisation; establishment and maintenance of centrosome localization
Parent terms: is a microtubule organizing center localization
Child terms with annotated genes: establishment of centrosome localization (8); maintenance of centrosome location (6)
